Cell type: Neuron, Endometrium
Species: Mus musculus
Database: CellMarker 2.0
Cell Ontology: CL:0000540
Papers: Neurturin-containing laminin matrices support innervated branching epithelium from adult epithelial salispheres. Biomaterials 2019 (PMID 31200143)
Tissue: Endometrium
Condition: normal

Marker genes (1):
- Tubb3 (tubulin, beta 3 class III): experiment (PMID 31200143)
